Recurrent erosion of cornea
Homo sapiens, DisGeNET, all sources

UMLS: C0155119
Class: Disease or Syndrome

Score 0.1 to 0.3 (14):
TGFBI, CTNS, FGF10, FGFR3, FGFR2, FOXC2, GATA1, GJB2, CHST6, MPV17, NTRK1, UROS, ELP1, MBTPS2

Score below 0.1, mostly text-mined (1):
- COL17A1 (collagen type XVII alpha 1 chain)
